Papillary Thyroid Microcarcinoma
Homo sapiens, DisGeNET, all sources

UMLS: C1709457
Class: Neoplastic Process

Score 0.1 to 0.3 (1):
- BRAF (B-Raf proto-oncogene, serine/threonine kinase)

Score below 0.1, mostly text-mined (45):
- RET (ret proto-oncogene)
- F9 (coagulation factor IX)
- TAS2R38 (taste 2 receptor member 38)
- PTCH1 (patched 1)
- CCDC6 (coiled-coil domain containing 6)
- NRAS (NRAS proto-oncogene, GTPase)
- TG (thyroglobulin)
- TSHR (thyroid stimulating hormone receptor)
- HT (Hashimoto thyroiditis)
- LOC110806263
- ALK (ALK receptor tyrosine kinase)
- CCND1 (cyclin D1)
- CAV1 (caveolin 1)
- CD59 (CD59 molecule (CD59 blood group))
- CDKN1B (cyclin dependent kinase inhibitor 1B)
- CRYZ (crystallin zeta)
- NQO1 (NAD(P)H quinone dehydrogenase 1)
- GDF1 (growth differentiation factor 1)
- HIF1A (hypoxia inducible factor 1 subunit alpha)
- CD82 (CD82 molecule)
- LAMC2 (laminin subunit gamma 2)
- LGALS3 (galectin 3)
- NQO2 (N-ribosyldihydronicotinamide:quinone dehydrogenase 2)
- SERPINF1 (serpin family F member 1)
- PPARG (peroxisome proliferator activated receptor gamma)
- RNH1 (ribonuclease/angiogenin inhibitor 1)
- S100A4 (S100 calcium binding protein A4)
- SLC5A5 (solute carrier family 5 member 5)
- TP53 (tumor protein p53)
- TPO (thyroid peroxidase)
- VEGFA (vascular endothelial growth factor A)
- VIM (vimentin)
- PAX8 (paired box 8)
- PPP1R13L (protein phosphatase 1 regulatory subunit 13 like)
- FOXP3 (forkhead box P3)
- SHC3 (SHC adaptor protein 3)
- ZNF654 (zinc finger protein 654)
- ANKRD36B (ankyrin repeat domain 36B)
- ERAP2 (endoplasmic reticulum aminopeptidase 2)
- MEDAG (mesenteric estrogen dependent adipogenesis)
- MIR21 (microRNA 21)
- MIR221 (microRNA 221)
- MIR222 (microRNA 222)
- MIR324 (microRNA 324)
- MIR146B (microRNA 146b)
